GO term: tetrahydrofolate metabolic process
Species: Dictyostelium discoideum
Database: Gene Ontology annotations
Description: The chemical reactions and pathways involving tetrahydrofolate, 5,6,7,8-tetrahydrofolic acid, a folate derivative bearing additional hydrogens on the pterin group.
Identifier: GO:0046653
Synonyms: tetrahydrofolate metabolism
Parent terms: is a folic acid-containing compound metabolic process
Child terms with annotated genes: tetrahydrofolate biosynthetic process (10)
Aspect: biological process
Evidence codes: IBA biological aspect of ancestor

Genes annotated directly (3):
- mtr (5-methyltetrahydrofolate:L-homocysteine S-methyltransferase): involved in, IBA
- shmt1 (serine hydroxymethyltransferase): involved in, IBA
- shmt2 (serine hydroxymethyltransferase): involved in, IBA

Further genes annotated to more specific terms (8):
- DDB_G0279137 (methylenetetrahydrofolate reductase)
- DDB_G0280291 (methenyl tetrahydrofolate cyclohydrolase / NADP-dependent methylene H4F dehydrogenase)
- DDB_G0283121 (methenyl tetrahydrofolate cyclohydrolase / NADP-dependent methylene H4F dehydrogenase)
- DDB_G0286755 (dihydrofolate reductase)
- fol1 (dihydro-6-hydroxymethylpterin pyrophosphokinase)
- fthS (formate-dihydrofolate ligase)
- gchA (GTP cyclohydrolase I)
- thfA (methylenetetrahydrofolate dehydrogenase (NAD+))
